GO Molecular Function Annotations 2015
Organism: Homo sapiens
Source: Harmonizome

adiponectin binding: ADIPOR1, ADIPOR2, CDH13
  Interacting selectively and non-covalently with adiponectin, a protein hormone produced by adipose tissue that modulates a number of metabolic processes, including glucose regulation and fatty acid catabolism. (Gene Ontology, GO_0055100)
serine binding: GRM7, THNSL2
  Interacting selectively and non-covalently with 2-amino-3-hydroxypropanoic acid. (Gene Ontology, GO_0070905)
oleic acid binding: FABP3, SCP2
  Interacting selectively and non-covalently with oleic acid, the 18-carbon monounsaturated fatty acid (9Z)-octadec-9-enoic acid. (Gene Ontology, GO_0070538)
d2 dopamine receptor binding: CLIC6, PPP1R1B
  Interacting selectively and non-covalently with a D2 dopamine receptor. (Gene Ontology, GO_0031749)
n-box binding: HES1
  Interacting selectively and non-covalently with an N-box, a DNA motif with the consensus sequence CACNAG that is found in the promoters of genes expressed preferentially at synapses. (Gene Ontology, GO_0071820)
translation release factor activity: MTRFR, ETF1, GSPT1, MRPL58, MTRF1, MTRF1L
  Involved in catalyzing the release of a nascent polypeptide chain from a ribosome. (Gene Ontology, GO_0003747)
u7 snrna binding: LSM11
  Interacting selectively and non-covalently with the U7 small nuclear RNA (U7 snRNA). (Gene Ontology, GO_0071209)
choline dehydrogenase activity: CHDH
  Catalysis of the reaction: A + choline = AH(2) + betaine aldehyde. (Gene Ontology, GO_0008812)
activin receptor binding: INHBA, MAGI2, NODAL, SMAD6, SYNJ2BP
  Interacting selectively and non-covalently with an activin receptor. (Gene Ontology, GO_0070697)
a1 adenosine receptor binding: P2RY1
  Interacting selectively and non-covalently with an A1 adenosine receptor. (Gene Ontology, GO_0031686)
retinoic acid-responsive element binding: NR2F1, RARA, RXRA, ZNF536
  Interacting selectively and non-covalently with a retinoic acid-responsive element, a variable direct repeat of the sequence PuGGTCA spaced by five nucleotides (DR5) found in the promoters of retinoic acid-responsive genes, to which retinoic acid receptors bind. (Gene Ontology, GO_0044323)
poly(g) binding: ATXN1, PATL1, PNPT1
  Interacting selectively and non-covalently with a sequence of guanine residues in an RNA molecule. (Gene Ontology, GO_0034046)
heparanase activity: HPSE, HPSE2
  Catalysis of the cleavage of heparan sulfate; can degrade both heparan sulfate and heparin glycosaminoglycan chains. (Gene Ontology, GO_0030305)
d3 dopamine receptor binding: CLIC6, PALM, PPP1R1B
  Interacting selectively and non-covalently with a D3 dopamine receptor. (Gene Ontology, GO_0031750)
transferase activity, transferring selenium-containing groups: SEPSECS
  Catalysis of the transfer of a selenium-containing group from one compound (donor) to another (acceptor). (Gene Ontology, GO_0016785)
fatz binding: ACTN2, MYOZ1, TCAP
  Interacting selectively and non-covalently with a member of the FATZ family of proteins, filamin-, actinin-, and telethonin-binding proteins of the Z-disc of striated muscle. FATZ proteins are located in the Z-disc of the sarcomere and are involved in a complex network of interactions with other Z-band components. (Gene Ontology, GO_0051373)
adenosine receptor binding: ADA2, GRM5, P2RY1, USP4
  Interacting selectively and non-covalently with an adenosine receptor. (Gene Ontology, GO_0031685)
interleukin-17e receptor binding: IL25
  Interacting selectively and non-covalently with the interleukin-17E receptor. (Gene Ontology, GO_0030380)
triokinase activity: TKFC
  Catalysis of the reaction: D-glyceraldehyde + ATP = D-glyceraldehyde 3-phosphate + ADP + 2 H(+). (Gene Ontology, GO_0050354)
dolichyldiphosphatase activity: DOLPP1
  Catalysis of the reaction: dolichyl diphosphate + H2O = dolichyl phosphate + phosphate. (Gene Ontology, GO_0047874)
thymidine kinase activity: TK1, TK2
  Catalysis of the reaction: ATP + thymidine = ADP + thymidine 5'-phosphate. (Gene Ontology, GO_0004797)
interleukin-12 beta subunit binding: IL12A
  Interacting selectively and non-covalently with the beta subunit of interleukin-12. (Gene Ontology, GO_0042163)
ubiquitin-specific protease binding: PRKN, PARK7, RAD23A, SART3, VCP
  Interacting selectively and non-covalently with a ubiquitin-specific protease. (Gene Ontology, GO_1990381)
threonine synthase activity: THNSL1, THNSL2
  Catalysis of the reaction: O-phospho-L-homoserine + H2O = L-threonine + phosphate. (Gene Ontology, GO_0004795)
dna insertion or deletion binding: MSH2, MSH3, MSH6, PCNA, PMS2, XPC
  Interacting selectively and non-covalently with double-stranded DNA containing insertions or deletions. (Gene Ontology, GO_0032135)
tfiiic-class transcription factor binding: MTOR, RPTOR
  Interacting selectively and non-covalently with an RNA polymerase III transcription factor of the TFIIIC class, one of the factors involved in formation of the preinitiation complex (PIC) by RNA polymerase III. (Gene Ontology, GO_0001156)
lead ion binding: ALAD
  Interacting selectively and non-covalently with lead (Pb) ions. (Gene Ontology, GO_0032791)
insulin binding: C2CD2L, IDE, IGF1R, INSR, PIK3R1
  Interacting selectively and non-covalently with insulin, a polypeptide hormone produced by the islets of Langerhans of the pancreas in mammals, and by the homologous organs of other organisms. (Gene Ontology, GO_0043559)
myosin ii binding: GCSAM, GSN, MYL3, MYL4, TRIOBP
  Interacting selectively and non-covalently with a class II myosin, any member of the class of 'conventional' double-headed myosins that includes muscle myosin. (Gene Ontology, GO_0045159)
interleukin-8 binding: A2M, CXCR1, CXCR2
  Interacting selectively and non-covalently with interleukin-8. (Gene Ontology, GO_0019959)
